PMC10121712-41467 2023 37437 MOESM21 ESM.xlsx-DAM-Up
Homo sapiens, Enrichr library Rummagene signatures

Study: PMC10121712
Set type: gene sets mined from supplementary tables of open-access papers
Resource: https://rummagene.com/

Labelled up (212):
CD300LD PPAN-P2RY11 MRPL27 HAGHL DHX32 APBB2 RRAS CD52 FGGY FGL2 GLIPR1 XAF1 SIGLEC14 ENPP2 ADAMTS1 SIAH2 DUSP3 ELL2 BAIAP2L2 CCL4L2 ADARB1 SSH1 ANKRD16 FXYD6P3 CDC42EP3
SDC3 SYNGR1 CRLF2 APOE PYCR3 CD9 MIF EGR2 SCPEP1 IGF1 PYGL SIGLECL1 CCL18 IQGAP2 ASPNAT ABHD11 ATP11C TTF2 IL1B NPC2 HIF1A ASB10 TTR BIRC5 GPR65
GFUS NFS1 LGI2 CPQ TYROBP ADCK5 MICAL2 EGR1 SREBF2 MYO1E LZIC CLEC7A CST7 ARAP2 CD34 SLC44A1 APRT CCL3 NRGN CDCA8 TRIM32 CRIP1 LIN54 PHC1 KIF5A
CAPG P2RY2 DHCR7 SPP1 FTH1 RPS18 CH25H CCL3L1 MRPL28 WDR35 MBLAC2 PLD3 ITGA5 SLC23A2 LMBRD2 KIAA1217 CD22 FAM234A STIM2 CEP83 ITGAX BOLA2B FXYD5 NAGLU CSF2RA
ECHS1 TBCD CCL4L1 SIGLEC24P SULF2 COX6A2 PDXK ADCK1 IFIT1B GUSB PSAT1 CTSZ GOT1 TCF19 PARD6A ERO1B PPAN LGALS3BP PGAP6 GNG12 CENPE ST8SIA6 IFIT1 SLC1A2 CCDC88A
MNDA CTSB GNAS CADM1 TSPO SERPINE2 CYBB LGALS3 GPNMB ATF3 TMEM154 SNX16 ZDHHC21 NDUFV3 CD74 KCNJ2 ATP6V0C UBA6 BIN3 TUBA1C AXL SSR4 TPD52 PYHIN1 ENPP1
S1PR1 COPS9 ACHE NCEH1 CDK10 MICAL3 FAM20C POGK LPL DPCD ARRDC4 CD83 METTL15P1 NLRC5 ST14 ARHGAP26 ACACA COX6C RPL23 LYZL4 CSF1 CHST1 CCL4 SIGLEC1 CCL3L3
CXCL16 HOMER1 SPEG RTTN RINL DNAJC15 PEX16 CD63 ILDR2 RAMP1 BOLA2 TCEA2 AGO4 UPP2 ZC4H2 SPARCL1 EPM2A RAP2B CPD TTF1 R3HCC1 FRRS1 SIKE1 APBB3 THBS1
NUP205 PKIB MIER2 MAMDC2 METTL15 APLP2 RABL3 DPP7 SIGLEC5 SLAMF9 IFIT2 FXYD6
